Organism: Pseudomonas aeruginosa PAO1
Source: Gene Ontology annotations
Aspect: molecular function
Evidence codes: IEA electronic annotation

Genes annotated directly (1):
- fdnG (formate dehydrogenase-O major subunit): enables, IEA

GO term: formate dehydrogenase (cytochrome-c-553) activity
Catalysis of the reaction: ferricytochrome C-553 + formate = ferrocytochrome C-553 + CO2.
Identifier: GO:0047111
Parent terms: is a oxidoreductase activity, acting on CH or CH2 groups
